Gene set: ncRNA metabolic process (GO:0034660)
Species: Caenorhabditis elegans
Database: WormEnrichr library GO Biological Process AutoRIF Predicted zscore
Set type: genes predicted for the term from their co-expression with genes already linked to it

Genes (200):
F26F12.3, B0198.3, W03G11.4, pkc-1, miz-1, shn-1, F43B10.1, pitp-1, rpm-1, R04E5.8, T04C9.1, rig-6, unc-103, K02A6.3, tbc-14, zfp-1, dyn-1, slo-1, plx-1, bam-2, ptp-3, zag-1, F37A8.5, ajm-1, jip-1,
cfi-1, ttx-1, egl-4, daf-8, ldb-1, unc-16, syg-1, unc-2, gfrl-1, Y97E10AR.1, F22B7.1, kin-2, toca-1, T01E8.1, nrx-1, akap-1, pac-1, ephx-1, F10G8.8, T28B11.1, sea-2, ikb-1, let-526, plx-2, aex-3,
C34F6.10, mig-39, F54C8.6, egl-44, magi-1, unc-9, daf-4, ptp-1, jmjd-3.1, nhr-88, F07C6.4, ZC443.3, K09F5.6, rig-1, daf-19, egl-10, gogo-1, jph-1, cst-2, nhr-1, Y39G10AR.11, hif-1, ddr-2, unc-14, F07H5.5,
egl-8, kin-29, F25F8.1, Y43F8C.3, vab-10, ttyh-1, syx-2, plc-1, unk-1, apa-2, F32B5.6, hda-4, dys-1, ZK287.1, C24A8.6, cdh-1, ncr-1, madd-2, dnbp-1, sma-9, lin-17, rig-3, hlh-30, scd-1, gbb-1,
jnk-1, Y71G10AR.4, exc-5, bug-1, F42C5.9, frm-7, deb-1, tom-1, F32B5.7, unc-36, wdfy-3, pef-1, unc-83, sup-37, fbxl-1, unc-44, nhr-126, par-1, unc-70, spc-1, unc-53, lin-14, T13H5.1, dip-2, exc-7,
nhl-3, fln-2, jac-1, Y64G10A.7, Y97E10C.1, W06H8.6, kpc-1, egl-30, nhr-45, C14A11.2, wdr-62, nhx-4, dlk-1, rpi-2, tln-1, dgk-1, daf-5, F54D1.6, tub-2, nlr-1, olrn-1, C29H12.6, gpa-7, aakg-4, zoo-1,
rbc-1, dep-1, cdh-9, atgp-1, lin-59, gid-2, mpz-1, toe-4, zfh-2, rga-9, grk-2, M03C11.1, F10E7.9, nhr-3, mef-2, K05F1.6, fmil-1, inx-1, rgs-6, lpr-2, camt-1, mnk-1, ckr-2, tax-6, C11E4.6,
Y54G2A.26, gpb-1, M02E1.1, mig-38, unc-73, tpa-1, vhp-1, T14B1.1, unc-33, spv-1, nkb-1, T28D6.4, F28C1.3, egl-19, unc-51, cpna-5, mdt-15, unc-13, sipa-1, daf-3, frm-3, dlg-1, klp-4, hlb-1, syd-1
